omega peptidase activity
Gallus gallus, Gene Ontology annotations

Catalysis of the cleavage of non-standard peptide bonds releasing substituted amino acids such as pyroglutamate or cleave isopeptide bonds, such as many deubiquitinating enzymes.

Identifier: GO:0008242
Parent terms: is a peptidase activity
Child terms with annotated genes: leukotriene-C(4) hydrolase activity (1); beta-aspartyl-peptidase activity (1); pyroglutamyl-peptidase activity (3); gamma-glutamyl-peptidase activity (1); glutathione gamma-glutamate hydrolase (3)
Aspect: molecular function
Evidence codes: IEA electronic annotation

Genes annotated directly: enables, IEA (4):
- APEH (acylaminoacyl-peptide hydrolase)
- APEHL (acylaminoacyl-peptide hydrolase like)
- GGH (gamma-glutamyl hydrolase)
- UCHL1 (ubiquitin C-terminal hydrolase L1)

Further genes annotated to more specific terms (7):
- GGT5 (gamma-glutamyltransferase 5)
- PGPEP1 (pyroglutamyl-peptidase I)
- ASRGL1 (asparaginase like 1)
- GGT2 (gamma-glutamyltransferase 2)
- TRHDE (thyrotropin releasing hormone degrading enzyme)
- PGPEP1L (pyroglutamyl-peptidase I-like)
- GGT7 (gamma-glutamyltransferase 7)
